NFE2L1 (NFE2 like bZIP transcription factor 1)
Homo sapiens, ChEA3 tissue library, brain

Content: genes co-expressed with the factor in samples of this tissue

Co-expressed genes (300):
PSAP, GNB1, APLP2, PRRC2A, RUSF1, ANXA6, MEGF8, PLD3, PRKCSH, ATP2A2, ATN1, SCAF1, GDI1, AP2B1, SBF1, HK1, ZC3H7B, TIMP2, NUCB1, USP5, GRK2, TAOK2, LRP1, GRINA, DNAJC5,
ISY1-RAB43, CLIP2, CLSTN1, CLPTM1, NOMO1, PITPNM1, MAP4, ACADVL, FKBP8, APP, ANAPC2, BSG, KIF1A, TNPO2, ARHGDIA, SREBF2, MINK1, FURIN, ARFGAP1, AP2M1, CLSTN3, GNAS, PRKACA, ADD1, PNPLA6,
ATXN7L3, PFKP, CEP170B, CDC42BPB, ANKRD52, PPP6R1, POLR2A, MTSS2, GIT1, ABCA3, NDFIP1, GSK3A, ATP1A1, DKK3, GANAB, CIC, TOM1L2, INTS1, TESK1, ARF3, CTIF, KLC2, PTPA, ATP6AP1, PEA15,
NLGN2, DLG4, MAPK8IP3, BRSK1, ITM2C, CTSD, CDC50A, TMEM259, ADGRL1, PACS1, AP2A1, CADM4, TMEM132A, ATP13A2, TSSK5P, ADGRB2, NBL1, TLE5, PPP2R5B, RUSC2, ABHD2, PLXNB2, NOMO2, PLEC, NACC1,
BHLHE40, PPP1R9B, PIP5K1C, DNAJB2, CHPF, ABR, EEF1A2, PIP4K2B, SIN3B, BTBD2, NISCH, SV2A, IRF2BP1, DCTN1, CNTNAP1, TFE3, EVI5L, SFXN3, PPP1R12C, ATP1A3, SGSM2, RAB11FIP5, GBF1, RAB5C, ARHGEF2,
CAPNS1, FAM131B, PYGB, LENG8, MTCH1, ARHGEF17, SARAF, NCOR2, NYAP1, MEF2D, SYNGAP1, SCAMP5, SCRN1, MPRIP, SNRNP70, ZBTB4, ABLIM3, CAPN1, GGT7, CALM3, MFN2, LAMP1, MLLT6, UBA1, DIRAS1,
ZER1, NEURL4, CD99L2, RAB6B, CACNG7, MAPRE3, MXRA7, NCS1, FAM219A, RPS6KA4, NUMA1, USP20, APBB1, GABARAPL1, FAM168A, PDZD4, HDAC5, PRNP, LASP1, ARHGAP23, TMEM63B, LRRC4B, PLEKHM2, MAPK8IP1, TBC1D9B,
B4GAT1, PPFIA3, PKM, KLC1, ENO2, SLC22A17, LMTK3, PBXIP1, DAB2IP, BAG6, MBOAT7, RIMS3, NDRG4, SPTAN1, SEZ6L2, IQSEC1, NRXN2, SH3GLB2, SEPTIN5, PLXND1, USF2, MAFK, ACTN4, SPTBN2, OGFR,
FAM168B, EPB41L1, AARS1, SPOCK2, SYT13, GNAO1, DVL1, PLPPR2, JADE2, SCARB2, MAZ, OGDH, EXOC7, RNF11, SPEG, PRR12, MLF2, NSMF, RIMS4, ITM2B, NDST1, KIF3C, LIMK1, TMEM151B, MADD,
THRA, GNL1, SEC61A1, PTPRN, ARHGEF25, CAMTA2, DGCR2, HCN2, GRIK5, CALR, GPR107, REEP2, SUN2, KLHDC3, GABBR1, PI4KA, TMEM59L, RAPGEF1, ASPNAT, SYNGR1, KNDC1, KIFC2, LTBP3, SNPH, SLC9A3,
STRN4, LLGL1, NPTXR, BLTP2, SEPTIN3, CD81, PCDH1, ZBTB47, MGRN1, WDTC1, ATP6V0A1, AKT1, PALM, JPH4, TBC1D9, UBQLN1, FBXO41, MT-ND5, MAP3K10, CLIP3, ENTPD6, MAPT, GPR162, IQSEC2, LHFPL4,
MTPN, PKN1, YWHAG, CLUH, MAN1B1, JPH3, MGAT3, ATXN2L, TMEM63C, NPTN, RAB6A, FBRS, OGDHL, RAI1, RHOB, ADORA1, P4HB, U2AF2, AGAP3, SENP3, ADRA1B, APLP1, CACNB1, SMG5, RP5-1187M17.10
